# Runx3 (runt related transcription factor 3) (part 1 of 3)

Organism: Mus musculus
Source: TFLink, small- and large-scale evidence

Targets (7904):
Dhx30, Slx1b, Rap1gap, Bcl2l11, Triap1, Tpst2, Rdh11, Atp5f1e, Snhg16, Tfb1m, Ppp1r11, Hps6, Sdhaf3, Mlxipl, Lonp1, Egr2, Fgd4, Sidt2, Sack1g, Ern1, Sf3a1, Tmpo, Nrp2, Tcta, Pja2,
Ap4b1, Atp5mc1, Herc6, Tstd3, Lpin2, Arsb, Slc39a4, Ocstamp, Nsmaf, Ccdc126, Gpat4, Gcdh, Gsk3b, Kif3b, Tmem216, Pskh1, Nop2, Gnaz, Psph, Eif3m, Pnpla8, Tmc8, Cox18, Senp1, Oxct1,
Dnai7, Hsf1, Hemk1, Mfng, Dnai1, Adgrl3, Nyap1, Mrpl30, Khdc4, Bckdhb, Tyw3, Shf, Dok2, Enpp4, Mid2, Rchy1, Ubxn11, Ell, Pnpla6, Nek3, Ciz1, Tmem107, Dbp, Capn10, Ccdc85c,
Prss36, Ercc6, Fam43a, Rnf139, Ptp4a2, Tmsb15a, Dmpk, Seh1l, Ipmk, Psen1, Ttll4, Ppp1ca, Rad51ap1, Mak16, Anapc2, Gm26965, Kctd6, Saal1, Ttyh1, Abitram, Slmap, Bcorl1, Med28, Map3k7, Bdp1,
Cpox, Ano6, Mastl, Cd99l2, Gimap5, Cdk5rap1, Zfand2a, Stk25, Pomgnt1, Zbp1, Ppp2r3d, Rab39a, Tardbp, Arhgdig, Pard3, Mroh1, Ppp1r12a, Larp1, Dtwd1, Mmgt1, Yrdc, L2hgdh, Wdr1, Maea, Copa,
Hexa, Mettl26, Fto, Cilp2, Klhl4, Nolc1, Rxylt1, Zfp263, Xpo6, Kdelr1, Nt5dc3, Gatc, Nsrp1, Gen1, Tor1aip1, Tmem14c, Tnks2, Thop1, Aph1b, Itga4, Dimt1, Tnrc6b, Narf, Rpn2, Hook2,
Spag4, Psen2, Cldn7, Myo6, Trdmt1, Ppp2r1a, Nfrkb, Arl8b, Exo1, Atg7, Slc29a1, Ppid, H2ac6, Lilrb4a, Snx29, Qdpr, Mvb12a, Abhd6, Pltp, Nras, Naip5, Rab24, Mrps11, Htra2, Faf1,
Smim11, Gtf2e2, Gatad1, Ubl5, Acss2, Atosb, Taldo1, Pbrm1, Klhdc3, Pex10, Glmn, Rps2, Zfp408, Gucd1, Zfand3, Serf1, Sirt2, Mlx, Rfesd, Tut7, Trappc10, Lrrc40, Hcst, Tspan13, Psd4,
Septin2, Srp19, Fam151a, Zfp746, Slc38a1, Etv5, Ptk2, Irf1, Ranbp9, Ndufa7, Ticrr, Immt, Add3, Mob3a, Pcyt1a, Wdr48, Hpf1, Dolk, Tbcd, Ehbp1, Rbm7, Usp8, Cemip2, Ift56, Dpm3,
Chad, Tlcd1, Jmjd7, Ywhae, Pradc1, Gale, Polr3h, Rps3a1, Cpsf2, Vps37a, Casc3, Pan3, Ss18l1, Errfi1, Elapor1, AB124611, Lrrc46, Zfp784, Rps17, Ndor1, Ptgis, Naa16, Txnip, Kdm5a, Clybl,
Tppp3, Dhx15, Mrps6, Pced1a, Hs6st1, Htatsf1, Gatd1, Rrad, Usp48, Cab39l, Phf21a, Ptgs1, Rpl8, Ctu2, Sox13, Ptpn21, Gtf3c6, Cers5, Pik3r4, Ccnt2, Utp4, Pecr, Tmem35b, Zfp397, Irf3,
Ddhd2, Il2ra, Spag9, Tspan3, Tmem43, Tcf24, Cntrl, Prrc2c, Cdc73, Elmo2, Cmklr1, Dagla, Pes1, Sphk2, Chd2, Mrm1, Ctdp1, Pcid2, Gmeb2, Nudt8, Ssu72, Rnls, Sptbn1, Plaa, Ifih1,
Nlrc3, Snx13, Zranb1, Atg2a, Fdxr, Acbd3, Ppif, Itgam, Tmem270, Rbm12b1, Abca2, Stk24, Amdhd2, Cnbp, Zfp691, Ankrd24, Mob1b, Slc22a4, Ncbp3, Bmal2, Ezr, Zfp958, Sik1, Mctp2, Lnx2,
Trim8, Kyat3, Mat2b, Scp2, Pfkfb3, Gigyf2, Rnf19b, Ndufa11, Ccdc77, Tyro3, Derl2, Cdkn2aip, Garin5a, Tbc1d20, Lrrc8a, Ltn1, Epas1, R3hdm1, Ubash3b, Cdiptos, 4930524J08Rik, Sumo3, Lrrc28, Arhgef39, Coa5,
Srpk1, Rpl22l1, Dhrs11, Pgghg, Dynlt2b, Bcdin3d, Cnot7, Lrrc51, Pdxp, Prim2, Arel1, Csnk2a2, Cd27, Gm20517, G3bp2, Mrpl49, Cactin, Ercc2, Gemin2, Rrp36, Rbck1, Nop14, Inpp1, Adam9, AU040320,
Trafd1, Vps51, Afg1l, Abcb1b, Rnf2, Troap, Efcab11, Strbp, Cep135, Pin1, Tceanc, Dynll2, P2ry14, Zfp638, Cdv3, Dapk3, Qrfp, Il13, Trim36, Pag1, Trmt13, Gpr141, Parl, Dgkd, 4933427D14Rik,
Ube2g2, Mars1, Ube4a, Mdh1, Rbpms, H2ac25, Mcpt8, Plod3, Atp6ap2, Prr14l, Gm10643, Tada1, Mok, Trim44, Gtf3a, Prmt9, Usp39, Sdr42e1, Atp6v1b2, Usp3, Ccar2, Grpel2, Klhl17, Ube2o, Tecpr1,
Asxl2, Rps26, Rexo2, Abcb9, Kdelr2, Arpc5l, Gpx8, Atrn, Zfp706, Adprs, Pex5, Zfp719, Rexo4, Cenpp, Anxa5, Fanci, Ifngr2, Ulk4, Psmd9, Lpp, Btnl10, Rce1, Caprin2, Smurf2, Wrn,
Tyw2, Tmem259, Plekhm3, Wnt10b, Zfp708, Cks1b, Tbc1d1, Nphp4, Lrrc66, Tbcb, Csnk1g3, E2f2, Nkrf, Zfp319, Aasdhppt, Epg5, Trmt10a, Ankrd46, Lamp1, Cldn12, Arrdc2, Ncald, Hcfc1r1, Ssr2, Atrx,
Ppp2r5e, Erg28, Zfp395, Rps13, Tpgs2, Ssr4, Abhd15, Galns, Phf8, Ctnnb1, Samtor, Ube2j1, Aco2, Tnfsf12, Ercc6l, Rgs6, Slc2a1, Dpy30, Kif2a, Atp5pb, Klf2, Mrps27, Lime1, Ccdc59, Cacybp,
Odad3, Tmem62, Trim14, Naa60, Tbc1d13, Atp8b3, Nup35, Wdr7, Rptor, Surf6, Nsg2, Irf2bp1, Trim11, Brox, Eri3, Rnd1, Phf7, Phf20l1, Hnrnpu, Golga5, Pithd1, Mst1, Ndufs6, Clp1, Paf1,
Psmd3, Tpmt, Insig1, Bard1, Anks6, Rasa3, Tmem231, Mc5r, Tuba1c, Sipa1l1, Wdcp, Arhgef7, Ccdc38, Per2, Dhx16, Pitrm1, Traf6, Ctps2, Arl6ip4, Fcrl6, Pacs2, Dvl2, Por, Mthfd1l, Zbtb24,
Zfp2, Arnt, Nlgn2, Tmem106c, Prex1, Eps15, Elf1, Polg2, Chst10, Mettl4, Ints1, Fam229b, Tnks, Ube2d2a, Pcbp2, Fndc3b, Cfap36, Pcmtd1, Zscan29, Ankrd10, Thrap3, Cnep1r1, Svil, Chpf2, Bnip3l,
Rhof, Prdm4, Wdr73, Map3k3, Ifngr1, Pomk, Brd7, Dusp18, Nudt18, Nrep, Fbxl21, Ncoa5, Ferry3, Dph7, Nek7, Tmed4, Ccl1, Vav1, Mcee, Abcd4, Cenpb, Stag3, Pttg1ip, Jak2, Pla2g6,
Ptbp1, Atp5pd, Zfp207, Rgs19, Ankrd13d, Dapp1, Lamp2, Siva1, Fgd6, Mapkbp1, Fitm2, Rarg, Gid8, Arhgdia, Zswim8, Armc6, Tab1, Ugdh, Arid1b, Eif4g2, Cog8, Otulin, H2ac8, Zfp764l1, Fam89b,
Eci2, Rc3h2, Mrpl45, Acad9, Mrpl53, 1500011B03Rik, Lrrfip2, Bcl2l1, Zbtb7a, Nipsnap2, Lrig2, Vps35, Mlxip, Hdac6, Armcx2, Slc38a10, Ippk, Washc5, Pou5f1, Fastkd5, Fiz1, Mtf1, Asph, Dek, Ormdl1,
Fos, Etnk1, Kif18b, Osbpl2, Pyroxd1, Psma4, Ggh, Nbn, Tmem219, Wdr70, Trmt10b, Garin1b, A730061H03Rik, Nprl3, Grhpr, Stk38l, Zfp446, Dnajb14, Mrps18a, Mcu, Tnfrsf12a, Bbs1, Lama5, Mcfd2, Xpa,
Mysm1, Bcl2l12, Qrich1, Nipbl, Gfap, Rad23b, Tmem237, Tle3, Hycc1, Mpst, Map2k2, Mllt3, Smim3, Zfp280c, Gm16253, Kat14, Rdh13, Rfc2, Cep350, Mrps16, Evi2a, Ldhd, Kif20b, Stk11, Zfp316,
Cep68, 4930553M12Rik, Hivep3, Ptpn13, Ccr8, Rnf214, Mcub, Csnk2b, Trpv2, Cpne1, Fxyd1, Coro2a, Micall1, Lilrb4b, Cep76, Rraga, Ccnq, Dpysl2, Rps27, Wdr77, Fhip2a, Gramd1a, Eif3d, Smc2, Zbtb39,
Aspscr1, Mogat1, Dnajc3, Ccdc102a, Socs4, Dip2a, Hdgfl2, Taf13, Gsn, Comtd1, Dpep2, Armc9, Sarnp, Agap3, Txnl4a, Arhgap35, Ppp1r8, Dnajb6, 2010315B03Rik, Ms4a19, Pcp4, Dnajc2, Lrpprc, Zranb2, Pgap6,
Foxj1, C1galt1, Gm6658, Exoc2, Ddx51, Trit1, Mrpl34, Spast, Bcl2l14, Abl2, Stab1, Phldb3, Tigit, Eef1akmt4, Mesd, Xrcc1, Pcgf1, Dip2c, L3hypdh, Ccdc191, Crat, Sfxn5, Tnfsfm13, Phospho2, Adamtsl5,
Tnfrsf11b, Trappc4, Arrb2, Cmtm6, Mier2, Ppp1r3c, Eif2s3x, Cox19, Spata13, Palm, Tango2, Eloc, Tiparp, Acp1, Serinc1, Prdx5, Dazap2, Cmpk2, Aste1, Purg, Smg5, Golga3, Cuedc1, Reep2, Rad17,
Nptn, Tbk1, Alg3, Cmas, Sfswap, Rundc3b, Nfs1, Nhlrc3, Klc2, Rabl2, Apex1, Cep63, Tasp1, Zcchc2, Slc35a1, Itgb1bp1, Kxd1, Ift46, Alg11, Acly, Psmd2, Rpp30, Frs3, Heatr5a, Faap100,
Fam162a, Mis18a, Gm20695, Dbnl, Tubb3, Gtpbp10, Cdk5rap2, Nemp2, Ap1g2, Timm17b, Brat1, Wdr25, Irf9, Hsf2, Nus1, Banp, Bop1, Pla2g15, Herc4, Ogt, Dync1li1, Elac1, 1810062G17Rik, Chp1, Zfp292,
Cdh23, Tyrobp, Gpaa1, Irak2, Klhdc1, Afap1, Ttl, Morc3, Mef2d, Mlf2, Top1, Jrk, Fcer1g, Rassf1, Arl5b, Slc26a2, Il18r1, Slirp, Atp5f1d, Trp53i13, Tubgcp6, Psma3, Cic, Prdx3, Smim45,
Dnajc24, Taok1, Asf1a, Tespa1, Chmp4b, Ddx43, G2e3, Slc26a11, Pogk, Cenpa, Ndufb3, Usb1, Pip4k2b, Gnai2, Pink1, Dicer1, Zfyve16, Rab11fip2, Specc1l, Xylt2, Klf16, BC049762, Ppm1d, Jkamp, Tomm7,
Cad, Was, Tank, Surf2, Suv39h1, Mitf, Mis12, Htatip2, Cops8, Mlf1, Vps33b, Rpl35, Cenpi, Ssc4d, Jpt1, Pigm, Mrpl43, Slc9a1, Lonp2, Coa7, Fbxl17, Rab7, Gtpbp4, Cep85, Cfap20,
St3gal3, Cap2, St3gal4, Psme4, Coq10b, Lgals9, Rap1gds1, Ube2v1, Rgs14, Pla2g2c, Zfp787, Nipal1, Eif5a2, Zfp639, Babam1, Tcea1, Ccdc12, Irf2, Ano7, Qser1, Dynlrb1, Jarid2, Slc25a51, Cul2, Atg10,
Pet117, Or6c76, Txnl4b, Zbtb32, Nudcd3, Axin1, Vps39, Sspo, Supv3l1, Klhl20, Rae1, Usp22, Tbc1d10b, Hip1, Isy1, Bcor, Nsd3, Gna15, Sfr1, Tfeb, Eeig2, Pex16, Epha2, Cyth2, Spats1,
Ttc39d, Llgl1, Zfp239, Flii, Cstf1, Gm20431, Sfxn4, Akr1c12, Otud7b, Slc45a4, Gpatch3, Rhbdd3, Acot8, Xpnpep1, Tbrg1, Clpb, Plscr2, Thap1, Ptpn2, Cisd3, Zfp994, Mfsd11, Btf3, Ankrd39, Hspa4l,
Emc8, Rpap2, Cacul1, Crkl, Sp100, Fau, Usp10, Sesn1, Snrpa1, Golga1, Zfp810, Supt3, Wwox, Atp8b5, Nup93, Rgp1, Mettl2, Fggy, Rbak, Prpf8, Gm5617, Trim59, Gskip, Tmem268, Cand1,
Tbc1d7, Gcfc2, Nupr2, Ifi35, Akap11, Slco3a1, Pura, Arf2, Zhx3, Cysltr2, Snx27, Pfas, Mrps24, 4930503L19Rik, Chchd5, Tlnrd1, Ngdn, Fundc2, Cdkn1a, Pikfyve, Mtf2, Mical1, Lemd3, Cwf19l2, Cdc25c,
Eif1ad, Mrps18c, 2010109A12Rik, Snrnp27, Trim2, Mettl9, Abtb2, Naa30, Urod, Mbip, Dap3, Bhlhe40, Apc, Gm10428, Fbxw4, Frmd4b, Nrg4, Hmgcr, Spata1, Mtmr14, Ncaph2, Cnot2, Drg2, Morn2, Polq,
Sigmar1, 9430015G10Rik, Aldh3a2, Rgs18, Elp3, Zfp759, Pik3cd, Cyb5rl, Mrpl17, Ddias, Cyp11a1, Tpcn1, Ift74, Mettl21a, Ctsl, Zyg11b, Apbb3, Naa35, Dut, D2hgdh, Smpd3, Acad11, Fth1, Fas, Pigs,
Rrp8, Eomes, Atp13a1, B3galnt1, Fbxl2, Manf, Ndufa10, Chtf8, Baz1b, Pip4k2c, Hoxa11, Rwdd4a, Xpo1, Spag1, Arrdc3, Sertad3, Klf7, Cep95, Syngr2, Pea15a, Acin1, Ppp1cc, Klrb1c, Epc2, Cdnf,
Zfp940, Eif3f, Aftph, Zfp36l2, Gm21985, Taf1d, Thap2, Mmachc, Pex1, Nsfl1c, Gphr, Cstf3, Blm, Ndufa3, Kctd3, Mcm10, Clic4, Bap1, Kifbp, Polr2g, Ccdc163, Shld1, Isca1, Mgrn1, Fxr2,
Erich1, Gm9949, Fdxacb1, Mllt11, Entpd1, Kansl2, Kcnj8, Ercc4, Hgfac, Eif4g3, Myof, Cct2, Hs2st1, Cnot6, Dynlt1, Zfp865, Brca2, Gm20715, Ago2, Lrmda, Podnl1, Phlpp1, Cnnm2, Kptn, Gpd1l,
Rabggta, Odf2l, Gm5444, Nin, Hps4, Bloc1s6, Osgepl1, Elac2, Gtpbp6, Atp6v0d1, Tm2d1, Mmp27, Keap1, Ptov1, Ftsj1, Oxsr1, Prxl2c, Coq6, Ralgds, Map6, Brd9, Brf2, Dennd6a, Mrm3, Mindy2,
Dusp7, Acsl3, Spc24, Esco1, Mapre3, Lsg1, Tent2, Ccdc50, Trmt10c, Msl3, Pgam5, Baz2a, Usf2, Cct4, Ttll12, Pprc1, Ndufs7, Srf, Zfp444, Ndrg1, Anapc4, Clpp, Sun2, Mindy3, Klhdc2,
Runx2, Arl14ep, Gtf2h4, Eif4a1, Ubiad1, Smtn, Spc25, Ciao3, Erbin, Med18, Ect2, Clcn5, Vamp2, Tmem60, Nsl1, B2m, Rmc1, Csk, Zkscan14, Ptger3, Pfkp, Ccdc157, Mmd, Map2k4, Trim45,
Iqce, Fancm, Cyren, Nsmce3, Srrm1, Ubxn6, Prpf3, Prc1, Esyt2, Arf3, Dck, Ucp2, Brix1, Bud31, Tmem267, Lemd1, Pepf, Rnf185, Smad4, Uba7, Morf4l2, Ufsp1, Xcl1, Ubl7, Pcca,
Rasgef1c, Cry1, Uggt1, Slc41a2, Scand1, Fam20b, Il15ra, Osbpl1a, Hscb, Tmem9, Dars2, H2ac21, Ttc13, Zfp696, Map3k8, A930002H24Rik, Dis3l2, Ripor2, Tmem222, Lpin3, Recql, Tgfbr1, Rapgef1, Rev1, Pstpip1,
Rnf38, Antkmt, Tmbim6, Lins1, Prelid3b, Ears2, Slc25a14, Shmt1, Fhip1b, Fbxo17, Stat5a, Rprd2, Mrpl27, Tmem94, Efna3, Pdcd11, H2az2, Rnf4, Map4k3, Leng8, Senp6, Vrk2, Inppl1, Zfp318, Ndufa12,
Sh3bp2, Dkc1, Ppm1m, Notum, Fmc1, Rpl36a, Gars1, Mcoln1, Ganab, Dag1, Cdk13, Spring1, Impdh1, Zc3h4, Gtf3c5, Taok2, Grk4, Snx5, Fzd5, Rhbdd2, Lax1, Zik1, Hexb, Tent5d, Acbd5,
Prodh, Bmp2k, Sema6b, Rassf5, Gdpd5, Chordc1, Ap1m1, Ntn3, Pmm1, Xbp1, Ctnna3, Sgsm1, Zfp687, Rccd1, Trbv15, Smn1, Nrarp, Rasl2-9, Vipas39, Hfe, Adnp, Acaa2, Brinp3, Ykt6, Sec14l1,
Tet3, Socs5, Mmp17, Arl6ip6, Zfp760, Cep57, Srcap, Klhl8, Tpt1, Cd37, Tmem63b, Mrgbp, Hyi, Tbce, Kremen2, Chtop, Ncapd2, Rtn3, Dtd1, Prdx2, Mov10, Tecpr2, Tigar, Cops4, Dtymk,
Tiam1, R3hdm2, Zc3h6, Diaph1, Hectd3, Gfod1, Mrm2, Tsen54, Opa3, Lrrc49, Nol4l, Ndufb10, Rgl2, Kin, Scap, Itpr1, Hlx, Spcs2, Actg1, Snx21, Zfp560, Mrpl33, Gabpa, Cep55, Saxo2,
Mboat2, Sub1, Sema7a, Rwdd3, Lrrc8c, Retreg2, Dnajb4, Ubap1, Tmem131l, Pias3, Pik3ca, Cd164, Ppp1r2, Srl, Soat2, Trappc1, Usp42, Dhfr, Kdm5c, Tmtc4, Art2b, Nosip, Manba, Kiaa0895, Pitx2,
Vdac2, Btbd6, Inpp5a, Fbxo11, Myo19, Palb2, Zfp809, Slc75a1, Rnf111, Snx4, Prdm15, Gm43552, Stx2, Cyth1, Prr5l, Ttbk2, Dcaf12, Atxn1l, Zfyve21, Gns, Wdr19, Dgke, Dhdds, Ier3ip1, Spef1l,
Sumo2, St7l, Gnpda1, Emid1, Prdm1, Kdm3a, Oxa1l, Cog3, Per1, Ttc9c, Polg, Usp30, Ptpn3, Nol6, Trdv4, Fbxl9, Necab3, Snrnp48, Tgs1, Esrra, Mrtfb, Pias4, Hspa14, Psat1, Mcm6,
Fbxw10, Dennd4a, Dstyk, Stard6, Osbpl6, Arfgef1, Papolg, Bcl7b, Pi4ka, Miga2, Yars2, Pin4, Slain1, Fbl, Rbm43, Brca1, Gnb1, Sltm, Yae1d1, Arhgap19, Ak2, Prpf38a, Zkscan17, Pdcd7, Slc67a2,
Timm29, Bri3, Bicd2, Rabggtb, Nkiras2, Mrpl1, Rin1, Colgalt1, Kras, Llph, Izumo4, Pdhb, Lrsam1, Snrnp35, Tcirg1, Trim27, Rundc1, Erp44, Nucb1, Akr1b10, Kif16b, Fip1l1, Atg16l1, Psmc2, Ube2j2,
Il2rg, Irak3, Txk, Slc7a6os, Tcf3, Baiap2, Gart, Uqcrfs1, Ubxn2b, Dusp2, Luc7l, Cenpl, Trir, Ttc32, Cox20, Pgm2, Zfc3h1, Fbxo22, Zfp598, Fam53b, Chka, Ostc, Rreb1, Dusp1, Rcor1,
Cd93, Lysmd4, Srrt, Rars2, Ptprs, Top2b, Sir2l1, Zcchc8, Ccdc127, Yy2, Vti1a, Myh9, Camsap2, Oaz2, Mapkapk2, Pimreg, Zmynd8, Aim2, Bysl, Mospd3, Sec22b, Klhdc9, Eif1b, Xkr6, Brms1,
Fig4, Bsg, Cfl1, Cdipt, Slc35a2, Bzw2, Cep57l1, Ttll9, Gtf2h2, Dr1, Top3a, Prkn, Foxred2, Paics, Arl10, Txndc12, Tubg1, Poglut1, Prpf39, Mtg1, Apbb1ip, Fbxo42, Pstk, Atmin, Eif2s1,
Med26, Ica1, Metrnl, Wdr93, Capn5, Ppm1g, Cirbp, Gm11175, Aoah, Tagap1, Kat5, Trpm2, Plac8, Pwwp2b, Arid3c, Far1, Rrm2b, Rnpep, Dazap1, Cep70, Kbtbd2, Sh3bgrl3, Rmnd1, Chmp7, Alyref2,
Scml4, Casp9, Mapk8ip3, Rps12, Baz2b, Chst11, Npc2, Atxn2l, Ppp2r5b, Zfp672, Fbxo4, Ppil2, Snapc4, Ids, Apmap, Myo18a, Dcaf7, Megf9, Gtf3c3, Zkscan8, Msl1, Btbd10, Arl2bp, Slc22a17, Rbm25,
Abhd18, Wdr75, Slco4c1, Polr1b, Snapin, Slc60a2c, Ndufab1, Czib, Xxylt1, Vcl, Rapsn, Birc5, Cks2, Ifnar1, Tarbp2, 2610008E11Rik, Nxpe3, Mrps23, Srr, Med6, Ash1l, Tiprl, Trim13, Larp4b, Chmp5,
Slc35b1, Rpusd4, Stambpl1, Kif26a, Aimp1, Mms22l, Nob1, Rbis, Riox1, Emc7, Kmt5c, Gmppa, Tnfaip8l1, Il3ra, Crebzf, Rps23, Echdc3, Cfap210, Slc25a19, Nol10, Cdk6, Nf2, Parp2, Yjefn3, Sec31a,
Higd2a, Hibadh, Arl15, Tmem123, Rps15, Sqstm1, Fam50b, Gan, Fam3c, Itgav, Mrpl48, Rsad1, Inafm1, Habp4, Ankhd1, Tstd2, Fbxl14, Nfkbib, Otud4, Pip5k1a, Pfpl, Enkur, Lrrc24, Gna11, Tsg101,
Tap2, Calr3, Ift80, Setd5, Cebpd, Mycbp, Zfp1006, Spns2, Apc2, Cd274, Ppp6r1, Ahsa1, Fam110a, Arl6ip1, Klhl35, Decr1, Galnt11, Grwd1, Ndufb6, Mxd3, Prpsap1, Aff4, Tial1, Foxk1, Nupr1,
Tsen34, Kcnab3, Dhps, Glrx5, Ndufs4, Ube2r2, Mtmr2, Fryl, Fsd1l, Plxnd1, Gm42878, Idh3a, Enho, Oas3, Cep295, Nfil3, Cnih1, Kdm4b, Taok3, Slc9a5, Iqgap1, Slc8b1, Smim19, Cep164, Cbll1,
Mbtps1, Nt5c2, Jagn1, Zhx2, Ndufa6, Rilpl2, Pdcd2, Sh3bp4, Tssc4, Bod1, Oxnad1, Parg, Tspan14, Fam193b, Fbxl5, Stap1, Myl6, Il18rap, Necap2, Adrb2, Rbm26, Gcc1, Ahdc1, Gm28051, Acbd6,
Rab33b, Gm28036, Fbxo25, Wdr76, Limk2, Iqch, Hopx, Rnf166, Tbca, Shb, Srprb, Ift20, Trib1, Dgcr6, Sun1, Psmd11, Acap2, Inpp5e, Ttc19, Fan1, Zbtb25, Rfx3, Chpf, Ung, Dennd10,
Wwc2, Misfa, Sh3kbp1, Timm13, Ola1, Slc35b3, Slc17a6, Shisal2a, Tmem64, Usp20, Arfrp1, Emc1, Atp6v1c1, Fibp, Ndufc2, C1d, Clasp1, Strip1, Tor4a, Fbxo10, Rfng, Elovl5, Impdh2, Wdr47, Tmem198,
Rbl1, Tubb2a, Tspo, Smyd5, Rrbp1, Ranbp6, Tfb2m, Rab3a, Ostm1, Bcap31, Mrpl19, Sirt1, Lpar5, Ptges3l, Ccin, Tagln2, Calu, Zfp821, Prr7, Poldip3, Sptlc1, Fbxl13, Crmp1, Fkbp1a, Bphl,
C1ql4, Bscl2, Mcrs1, Trap1, Capzb, Wipf2, Samd13, Hspa13, Pgrmc2, Armcx5, Vwa8, Magohb, Fam53a, Prss55, Pofut2, Rb1, Acad10, Cops7a, Nudcd2, Ep400, Rnf41, Aven, Rell1, Polr3a, Ggnbp2,
Cdk5, Copb2, Slc39a8, Nr1h3, Fem1b, Mtres1, Selenom, Lrrc8b, Ccnd3, Enc1, Crem, Arid4a, Golim4, Rwdd1, Borcs7, Scrib, Sox12, Cxxc4, Zfp110, Tmem65, Ppib, Plxna3, Elp2, Cripto, Pbld1,
Kcnk5, Gmpr2, Myl12a, Cbr4, Cryz, Zc3h10, Stmn1, Unk, Lrwd1, Crocc, Garnl3, Rell2, Spata6, Adh5, Mkrn2os, Ipo8, Ss18l2, Ephx4, Pank3, Ap2b1, Ndfip2, Hnrnpd, Atpaf1, Rnaseh2a, P4ha2,
Tsen15, Il2rb, Arfip1, Ccdc138, Mbd6, Fh1, Mertk, Fam168b, Tmem170, H2bc4, Il4i1, Mcf2l, Kpna2, Ktn1, Pigc, Cblc, Ndufc1, Coxfa4l3, Cdh24, Mfap1b, Spsb3, Gtf2f1, Mrpl41, Cops7b, Prpf38b,
Arhgap25, Sh2d1b1, Zfp69, Ccdc74a, Ankra2, Nudt16l1, Lix1l, Lats1, Rnf216, Garre1, Taf6, Dock2, Rab5b, Mdfic, Psmb8, Cenps, Zfr2, Kpnb1, Clcn6, Adcy3, Zfp592, Noc2l, Angptl4, Dexi, Mkrn1,
Prkaca, Scgb1c1, S1pr1, Rad54l, Kank2, Zfp507, Rnf24, Ndufaf7, Litaf, Rab3il1, Rrm2, Itprip, Tm9sf4, Fdft1, Rnf123, Ncoa2, Washc1, Hmg20a, Cdon, Nab1, Il20rb, Eif4ebp1, Poll, Sar1a, Sppl2a,
A630001G21Rik, Tbc1d9b, Gpr183, Rab27a, Lrrc41, Setd1b, Hyls1, Bbc3, Kctd12, Sos1, Ube2k, Cwc22, B4galt5, Zeb1, Rfc1, Slc15a4, Cbx5, Cenpw, Lrrfip1, Elf4, Mast1, Anapc10, Ddhd1, Polr1c, Tbc1d31,
Ccdc66, Gba2, Rpa3, Lpxn, Stmnd1, Ppie, Map2k7, Cox16, Net1, Mef2c, Zfp668, Sav1, Flot2, Cdr2, Rabif, Tmem8b, Rufy2, Rc3h1, Lrrcc1, Lman2, Hdac5, Fam114a2, Plekhf2, Nop16, Duoxa2,
Ddx46, Nsa2, Ppcs, Kcnh2, Tmem67, Pkm, Cfap46, Ldb1, Tbrg4, Rac1, Neurl3, Fstl3, Atp7b, Tnk2, Lars2, Ddx47, Tm9sf1, Mvd, Thumpd1, Camta1, Lap3, Rbm34, Lnpep, Tmsb4x, Mcrip1,
Srebf1, Scaf8, Drap1, Ralgps1, Dnajc16, Tmem50a, Cytip, Lsm5, Ccl25, Erlin1, Slc11a1, Zfp341, Pnrc2, Zwint, Asb3, Skap2, Mgst3, Xpot, Oga, Gins3, Odad1, Poln, Fry, Psme2, Dnah7a,
Zfp688, Prkd2, Tmco4, Airim, Rmi2, Atp13a2, Zfp335, Dock10, Thap7, Sco1, Slc34a3, Micos13, Cdkal1, Tirap, Ppia, Gspt1, Pxmp4, Cnr2, Kcnip2, Zfp54, Zbtb21, Zswim6, Dzip1, Ndufa9, Slc12a4,
Psenen, Tmed2, Pi4k2a, Psmg3, Hrob, Cmc1, Bola2, Lsm8, Ankrd42, Kbtbd4, Emc3, Gfer, Tmem170b, Edf1, Pdik1l, Wfdc3, Ccndbp1, Gm20441, Stard10, Rab31, Pbx4, Gls, Cyb5d1, E2f1, Zfp456,
Mycn, Chchd4, Ttc41, Fzr1, Kdm7a, Mavs, Atp8b2, Zbtb1, Drg1, Nubp1, Tbc1d14, Gm10840, Evi5l, Smarcb1, Elavl1, Rangap1, Smad2, Septin10, Arpc3, Ak1, Dhrs7b, Snap29, Endov, Tnfrsf9, Bid,
Zzz3, Actb, Tmppe, Ubxn2a, Mtx1, Rdh16f1, Hps1, Lrrc8d, Dennd6b, Zpbp, Znhit1, Ckmt1, Gm9978, Cdca2, Gpr146, Rusf1, Map4k5, Cds2, Zcchc9, Nhlrc2, Set, Msl2, Smim14, Dph3, Mogs,
Ttll1, Hmgb2, Cetn3, Ptpru, Frg2f1, Ssbp3, Psmd13, Amd1, Atp6v1h, Tsga10, Emp3, Togaram1, Hmgcs1, Mpc2, Nelfcd, Gas2, Calhm2, Ccnl1, Galk2, Kctd7, Lyrm7, Ark2n, Fbxo46, Ugcg, Jmjd8,
Cdan1, Hspa2, Ripk3, Sae1, Ppp1r21, Ppp1r12c, Zfp712, Dnaaf3, Dock4, Zcchc17, Bloc1s2, Ist1, Slx9, Asap1, Thbs1, Uchl5, Sec23b, Cbarp, Ankib1, Rpf2, Tulp4, Rabl6, Haus6, Atp5pf, Tasor,
Dlg4, Usp21, Ap1ar, Niban2, Plagl2, Actr3, Unc119b, Gm28043, Polr2j, Zfp410, Rhoa, Pitpnm2, Fcor, Trabd, Alkbh1, Alkbh5, Acsl1, Pcnt, E130116L18Rik, Med13l, Gprin3, Tufm, Rhot2, Snx8, Ccdc9,
Gpcpd1, Rpl4, Gm42688, Fscn1, Acp2, Srxn1, Pramel12, Nisch, Gm28053, Uhrf1, Rsf1, Kdsr, Lgi4, Uqcc5, Cd44, Brd10, Mia3, Dach2, Zscan22, Slc35b2, Sh3bp1, Ost4, Stim1, Vmp1, Gpr25,
Rab14, Zfyve1, Fgfr2, Ctdspl2, Isyna1, Gpsm3, Esf1, Zfp268, Styx, Brme1, Dpy19l1, Hook3, Yipf3, Add1, Sbno2, Ube3a, Vps33a, Gm10392, Trip13, Trim3, Ankrd13c, Fastkd3, Setd3, Atl3, Safb,
Copb1, Mical2, Myb, Derl1, Racgap1, Coq4, Ccdc18, Mark3, Dctn6, Arhgap11a, Cox15, Arhgap39, Rbm38, Mrps7, Nr1h2, E2f4, Ddx24, Aldh3b1, Kcna4, Ttc17, Cnot6l, Mapt, Nabp1, Snrpd2, Ciao2b,
Rasd1, Capn2, Phf1, Ece2, Hcn1, Zfp644, Clptm1, Magoh, Atic, Sgsh, Abhd17b, Batf, Asic4, Adamts17, Gle1, Acvr1, Tor2a, Tmem183a, Cilk1, Cfap298, Ip6k2, Meig1, Aagab, Il31, Krit1,
Slc4a11, Selenoo, Ncdn, Zfp429, Wdr11, Fbxo9, Pacsin2, Chid1, Ap5m1, Rbm19, Zfp146, Adrm1, Pde12, Ctbp2, Morf4l1, Cyth4, Pgm3, B3galt5, Cd96, Ankrd6, Orai1, Msh3, Huwe1, Shcbp1l, Ndufb9,
P3h1, Ube2b, Dnaaf5, Rad54l2, Klf3, Asrgl1, Hycc2, Asl, Grik5, Prkcd, Tmem44, Aqp9, Cd4, Setmar, Got1, Pde4dip, Sacs, Rita1, Ociad1, Tmx1, Mpc1, Lipt1, Lfng, Timm10b, P2rx4,
Mapk1, Scaf11, Espn, Bub1b, Vav2, Slpi, Yme1l1, Foxj3, Larp1b, Fam124a, Pitpnc1, Twf2, Papola, Fyttd1, Msantd2, Gpr160, Uap1, Abcf3, Mcm4, Psma7, Gramd4, Deaf1, Rbbp6, Mtmr3, Mrpl35,
Gm21981, Tbp, Srebf2, Elk1, Hnrnpm, Trmt1, Trmu, Mmadhc, Abtb1, Dhx29, Arhgap15, As3mt, Nme2, Smarcc1, Tigd2, Pdrg1, Skic8, Fcf1, Crtam, Ing1, Dcaf10, Gpn3, Zfand2b, Lactb2, Jade1,
Hipk1, Bclaf1, Kif2c, Pbk, Clk1, Wrap73, Cnot11, Ube2d3, Smarcc2, Cndp2, Mosmo, Slc25a30, Il16, Spink10, Dop1a, Ric8b, Tff1, Kbtbd3, Twf1, Gipc2, Pacsin1, Sde2, Trp53rkb, Mtx2, Cycs,
Emc9, Lrrc57, Rgs3, Cdc42se1, Heatr1, Usf1, Hnrnpc, Ctdsp2, Wif1, Fam107b, Clba1, Hmgxb3, Eef1e1, Tfg, Hsd11b1, Snrpd3, Zfp276, Fhl2, Eno1, Nfkbid, Sap30, Vps41, Sgpl1, Gm49486, Polr2c,
Prepl, Ehd1, Zfp874b, Polr1f, Dap, Foxp1, Peli1, Zfp280b, Ska3, Stx4a, Snrpc, Prickle4, Aars2, Mfap3, Ube2s, Mast2, Cops2, Med20, Atp2b1, Eif2b1, Nfya, Tbata, Dnajc13, Spcs3, Ubxn7,
Chn2, Slc52a2, Gstt1, Fbxw7, Tgfbr2, Trpm7, Dad1, Brk1, Zfp438, Prkar2b, Map9, Pih1d2, Adap1, Bsdc1, Abi1, Pld3, Catip, Arl13b, Gp1ba, Tmub2, Rnf7, Bbs9, Dram2, Hif1an, Fnbp4,
Trim24, Plekhm1, Plekhg3, Kifc3, Pbld2, Tent4a, Rad51b, Fez1, Slc35d2, Gabpb2, Gng12, Tmem242, Camk2b, Ergic1, Gripap1, Prkab1, Ppa2, Cib1, Tex261, Plekha8, Ro60, Glg1, Snx32, Nifk, Shprh
